microRNA set: Gpr157
Species: Mus musculus
Database: miEAA, miRTarBase mature

microRNAs (26):
mmu-miR-1195, mmu-miR-1199-5p, mmu-miR-146a-5p, mmu-miR-146b-5p, mmu-miR-148a-3p, mmu-miR-148b-3p, mmu-miR-152-3p, mmu-miR-1843b-5p, mmu-miR-1933-3p, mmu-miR-1960, mmu-miR-298-5p, mmu-miR-3089-5p, mmu-miR-3110-5p, mmu-miR-343, mmu-miR-3473c, mmu-miR-363-5p, mmu-miR-434-3p, mmu-miR-465a-3p, mmu-miR-465b-3p, mmu-miR-465c-3p, mmu-miR-5125, mmu-miR-701-5p, mmu-miR-709, mmu-miR-764-3p, mmu-miR-804,
mmu-miR-876-5p
